DHX15
Homo sapiens, miEAA, NPInter precursor

microRNAs (3):
hsa-mir-26a-1 hsa-mir-320a hsa-mir-448
